CEBPG (Homo sapiens): relations recorded in MSigDB transcription factor motif sets

CEBPG controls expression of AAK1; ACSL4; ACTN3; ADAMTSL2; ADARB2; ADPGK; ALB; ALDH1A2; ALKBH1; ANKS1B; ARL4C; ATL2; B4GALT2; BCAS1; BHLHE22; BRAF; C1orf122; CAMK2G; CAPS; CASC2; CASZ1; CDC42EP3; CDCA3; CDK11A; CDK11B.
CEBPG controls expression of CDK6; CDKL5; CDKN1B; CELF2; CHD5; CHRNA6; CNTLN; COL3A1; CPNE1; CRACDL; CREB5; CRLF3; CSF2; CSNK1G3; CSNK2A2; CTBP2; CTNNAL1; CTNNBL1; CXCL9; CYCS; DAAM1; DDAH2; DGKA; DHX40; DLG2.
CEBPG controls expression of DLX1; DMP1; DRG1; E2F8; EGFL6; EIF5; ELAVL2; ELOA2; ENTPD1; EYA1; FAM53B; FAM83H; FARP1; FES; FLI1; FOXN3; FOXP2; FZD2; FZD4; G0S2; GABRA1; GNAQ; GPBP1; GPLD1; GPR18.
CEBPG controls expression of GPR22; GRIN2B; GSTO2; H3-3B; HABP2; HESX1; HNF4G; HOXA3; HOXA4; HOXA9; HOXB2; HOXB3; HS2ST1; HS3ST5; HSD11B1; HTRA4; ID4; IL10; IL3; IMPDH1; ITGB3BP; JARID2; JMJD1C; KCNA1; KCNF1.
CEBPG controls expression of KCNJ13; KCNQ5; KIT; KLF7; KTN1; LDB2; LEAP2; LHX6; LMO3; LMO4; LRR1; LSAMP; LUC7L3; MARS1; MEF2C; METAP2; MGLL; MITF; MN1; MNAT1; MOAP1; MRRF; MYH2; MYO18A; NAV3.
CEBPG controls expression of NCALD; NCKAP1L; NDST2; NEDD4; NF1; NIPBL; NOVA1; NPM3; NPR3; NR2F1; NR6A1; NRAS; NRP2; NSD1; NSD3; NTRK2; OIT3; OPALIN; OR9A4; OSBPL9; PABPC1; PACSIN3; PAK1IP1; PAQR9; PCDH18.
CEBPG controls expression of PDGFRA; PDS5A; PDZK1; PDZRN4; PHYKPL; PLA2G4D; PLBD1; POU5F1; PPARG; PPARGC1A; PPFIA2; PPP1R12B; PPP1R8; PPP3CB; PPP4R3C; PRDM1; PRDM13; PRKAG1; PROKR2; PRUNE2; PSMA1; PTCHD4; PTH2R; PTK2; PTK7.
CEBPG controls expression of PTPRG; PURA; PYM1; RALGDS; RASGRP3; RBM18; RCOR2; RFX8; RORB; RPLP0; RTL3; RTL9; RUNX1T1; SALL1; SALL3; SCAMP3; SCG2; SCP2D1; SELENOF; SEMA6A; SEPHS1; SERPINB2; SERTAD4; SKIDA1; SLC10A6.
CEBPG controls expression of SLC10A7; SLC38A1; SLC39A13; SLC6A5; SLIRP; SLITRK2; SMARCE1; SOAT1; SOBP; SOX14; SP6; SP8; SPAG9; SRP68; SSH2; SST; ST18; STC1; SYT14P1; SYT16; TAC4; TASOR; TBX6; TCEA3; TCEAL8.
CEBPG controls expression of TFAP2D; TMPO; TRAF3IP3; TRERF1; TRIM8; TTL; TUT1; UBE2K; UGDH; UNC13B; UNC13D; UXT; VXN; WBP4; WDR64; WTAP; WWP1; YRDC; YWHAG; ZBTB20; ZBTB32; ZNF503; ZNF547; ZSCAN29.
CEBPG has its expression controlled by ETS2; SPI1; STAT5A; STAT5B.